Organism: Homo sapiens
Source: Gene Ontology annotations
Aspect: molecular function
Evidence codes: EXP inferred from experiment; IDA direct assay; IEA electronic annotation; ISS sequence or structural similarity; TAS traceable author statement

Genes annotated directly (4):
- CYP4A11 (cytochrome P450 family 4 subfamily A member 11): enables, IDA (occurs in liver) PMID:9799565
- CYP4F12 (cytochrome P450 family 4 subfamily F member 12): enables, ISS
- CYP4F2 (cytochrome P450 family 4 subfamily F member 2): enables, EXP PMID:10833273; IDA PMID:8026587; IDA (occurs in liver) PMID:9799565; TAS; 1 more
- CYP4F3 (cytochrome P450 family 4 subfamily F member 3): enables, EXP PMID:11461919; IDA PMID:11461919; EXP PMID:15364545; EXP PMID:8486631; 4 more

GO term: leukotriene-B4 20-monooxygenase activity
Catalysis of the reaction: leukotriene B4 + O2 + reduced [NADPH-hemoprotein reductase] = 20-hydroxy-leukotriene B4 + H+ + H2O + oxidized [NADPH-hemoprotein reductase].
Identifier: GO:0050051
Parent terms: is a oxidoreductase activity, acting on paired donors, with incorporation or reduction of molecular oxygen, reduced flavin or flavoprotein as one donor, and incorporation of one atom of oxygen
